Organism: Escherichia coli K-12
Source: Gene Ontology annotations
Aspect: biological process
Evidence codes: IDA direct assay; IMP mutant phenotype

Genes annotated directly (1):
- mntH (Mn(2(+)):H(+) symporter): acts upstream of or within, IMP PMID:15641799; IDA PMID:18227061

Further genes annotated to more specific terms (2):
- fieF (Zn(2(+))/Fe(2(+))/Cd(2(+)) exporter)
- zntA (Zn(2(+))/Cd(2(+))/Pb(2(+)) exporting P-type ATPase)

GO term: cadmium ion transport
The directed movement of cadmium (Cd) ions into, out of or within a cell, or between cells, by means of some agent such as a transporter or pore.
Identifier: GO:0015691
Synonyms: cadmium transport
Parent terms: is a transition metal ion transport
Child terms with annotated genes: cadmium ion transmembrane transport (3)
